Desmoplastic Medulloblastoma
Homo sapiens, Harmonizome dataset DisGeNET Gene-Disease Associations

Link: https://www.disgenet.org/browser/0/1/0/C0751291
Set type: disease
Association: gene-disease associations curated from genetic association studies
Measurement: genetic association by data aggregation from genome-wide association and other genetic association studies

Genes (54):
ESR2, S100A4, SMYD4, BCAS3, APC, SOX4, ATOH1, FLI1, PAX5, MYCN, PIK3CG, BRCA2, EHMT1, MYCL, CTNNB1, SUFU, SOX11, MYC, MSH6, SMO, SCML2, L3MBTL3, DNMT1, IRS2, STRADA,
SCG5, MSH2, SHH, VAV1, CDK6, RPS6KB1, PDGFRA, GLI1, EFS, L3MBTL2, S100A10, BRD4, S100A6, BRD3, SKP2, PRAME, ERBB2, RASSF1, PTCH2, STAT3, OTX2, KDM4B, PTCH1, BRD2, MPL,
HIC1, KDM4C, CCNE1, KAT6A
